Organism: Homo sapiens
Source: Probes & Drugs

Targets (8):
- ADORA2B (adenosine A2b receptor): biochemical pActivity 4.75
- AKR1C3 (aldo-keto reductase family 1 member C3): biochemical pActivity 6.52
- AR (androgen receptor): cellular pActivity 5.19
- ADORA3 (adenosine A3 receptor): cellular pActivity 5.22
- HSD11B1 (hydroxysteroid 11-beta dehydrogenase 1): cellular pActivity 5.0
- ACHE (acetylcholinesterase (Yt blood group)): biochemical pActivity 6.83
- ADORA1 (adenosine A1 receptor): biochemical pActivity 5.58
- ADORA2A (adenosine A2a receptor): biochemical pActivity 4.75

Compound: PD119842
